Gene list: Rlc
Species: Homo sapiens
Database: Enrichr library Jensen TISSUES
Set type: genes or proteins expressed in a tissue or cell type
Resource: http://tissues.jensenlab.org/

Genes (11):
- SHARPIN (SHANK associated RH domain interactor)
- PRSS12 (serine protease 12)
- DNPH1 (2'-deoxynucleoside 5'-phosphate N-hydrolase 1)
- SYNGR1 (synaptogyrin 1)
- MYL9 (myosin light chain 9)
- RANBP9 (RAN binding protein 9)
- DOCK5 (dedicator of cytokinesis 5)
- MYL11 (myosin light chain 11)
- MYL12A (myosin light chain 12A)
- ITM2A (integral membrane protein 2A)
- TUBD1 (tubulin delta 1)
